Organism: Homo sapiens
Source: DGIdb

Targets (6):
- CBFB (core-binding factor subunit beta): DTC
- KDM4E (lysine demethylase 4E): DTC
- KDM4A (lysine demethylase 4A): DTC
- RUNX1 (RUNX family transcription factor 1): DTC
- BAZ2B (bromodomain adjacent to zinc finger domain 2B): DTC
- EHMT2 (euchromatic histone lysine methyltransferase 2): DTC

Compound: QUINOLINIC ACID
